Organism: Homo sapiens
Source: miEAA, miRPathDB GO Molecular function mature

microRNAs (2):
- hsa-miR-4497
- hsa-miR-658

microRNA set: ribose phosphate diphosphokinase activity
